Organism: Homo sapiens
Source: MSigDB 2026.2.Hs, GO molecular function

Members (15):
ACP3, ALPL, BPNT1, BPNT2, ENPP3, HDDC2, NT5C, NT5C1A, NT5C1B, NT5C2, NT5C3A, NT5C3B, NT5DC4, NT5E, NT5M

Gene set: GOMF_NUCLEOTIDASE_ACTIVITY
nucleotidase activity
Exact source: GO:0008252
